Organism: Caenorhabditis elegans
Source: WormEnrichr library GO Biological Process GeneRIF
Set type: genes linked to the term through PubMed papers that mention both

Genes (13):
agef-1, arf-5, atg-9, crp-1, ehbp-1, eps-8, erm-1, let-23, nhx-2, par-3, pbo-1, rab-10, unc-101

Gene list: protein localization to basolateral plasma membrane (GO:1903361)
